PMC7614775-EMS178742-supplement-Proteomics Table 2.pdf-196-TAOK3 TAOK3
Homo sapiens, Enrichr library Rummagene kinases

Study: PMC7614775
Set type: gene sets mined from supplementary tables of open-access papers
Resource: https://rummagene.com/

Genes (48):
ATP2A3, TASOR, UBN1, INTS1, TXN2, PRPS1, LUC7L2, MACROD1, FRYL, PRPSAP1, GNB1, CPNE1, UBA2, NXF1, LANCL1, RNF213, GNB4, KANSL1, RASSF1, SQSTM1, RUFY1, MFN2, VBP1, NUP50, TBCD,
UBE2Z, DCTN4, TRRAP, RRAGA, MIB1, MEPCE, ASPH, USP19, AGFG2, TTLL12, INTS11, MYO1F, ZNF185, RNMT, MRGBP, SETD1B, RRM1, NPEPPS, QRICH1, PRPS2, CELF2, BAG5, ZAP70
